PMC5995178-oncotarget-09-26417-s003.docx-0-ETV6 ETV6
Homo sapiens, Enrichr library Rummagene transcription factors

Study: PMC5995178
Set type: gene sets mined from supplementary tables of open-access papers
Resource: https://rummagene.com/

Genes (28):
TBL1XR1, NSD3, FCGR2C, BCL11A, MRTFA, TAL2, TFRC, HSP90AA1, HSP90AA4P, ELL, PTCH1, HMGA1, NTRK3, DUSP22, ATIC, PDGFRA, NF1, FCGR2A, NACA, CCND2, PAX5, LMO1, PCSK7, COL1A1, TNFRSF11A,
FCGR2B, ERG, GAS7
